metanephric ascending thin limb development
Homo sapiens, Harmonizome dataset GO Biological Process Annotations 2025

The process whose specific outcome is the progression of a metanephric ascending thin limb over time, from its formation to the mature structure. The metanephric ascending thin limb is a segment of a nephron tubule in the metanephros lying in the inner medulla that is permeable to ions but not to water and has a simple epithelium; active transepithelial solute transport is absent. (Gene Ontology, GO_0072218)

Link: http://amigo.geneontology.org/amigo/term/GO:0072218
Set type: biological process
Association: gene-biological process associations from curated gene annotations
Measurement: association by literature curation

Genes (3):
PKD1 POU3F3 PRKD2
